skin development
Rattus norvegicus, Gene Ontology annotations

The process whose specific outcome is the progression of the skin over time, from its formation to the mature structure. The skin is the external membranous integument of an animal. In vertebrates the skin generally consists of two layers, an outer nonsensitive and nonvascular epidermis (cuticle or skarfskin) composed of cells which are constantly growing and multiplying in the deeper, and being thrown off in the superficial layers, as well as an inner vascular dermis (cutis, corium or true skin) composed mostly of connective tissue.

Identifier: GO:0043588
Synonyms: animal skin development
Parent terms: is a animal organ development
Child terms with annotated genes: keratinocyte differentiation (105); skin morphogenesis (13); sebaceous gland development (13); skin epidermis development (145)
Aspect: biological process
Evidence codes: IBA biological aspect of ancestor; IEA electronic annotation; IEP expression pattern; ISO sequence orthology; ISS sequence or structural similarity

Genes annotated directly (21):
- Col1a1 (collagen type I alpha 1 chain): acts upstream of or within, ISO | involved in, IBA
- Col3a1 (collagen type III alpha 1 chain): involved in, IBA; ISO
- Pdgfa (platelet derived growth factor subunit A): acts upstream of or within, ISO | involved in, ISS
- Gjb3 (gap junction protein, beta 3): involved in, IEP PMID:8081010
- Bloc1s6 (biogenesis of lysosomal organelles complex 1 subunit 6): involved in, IEA
- Dsp (desmoplakin): acts upstream of or within, ISO | involved in, IBA
- Krt9 (keratin 9): involved in, ISS; ISO
- Dhcr24 (24-dehydrocholesterol reductase): involved in, ISS; IEA; ISO
- Col1a2 (collagen type I alpha 2 chain): involved in, IBA
- Ryr1 (ryanodine receptor 1): involved in, ISS; ISO
- Tfap2a (transcription factor AP-2 alpha): acts upstream of or within, ISO | involved in, ISO
- Tnfsf13b (TNF superfamily member 13b): acts upstream of or within, ISO | involved in, IEA; ISO
- Fmod (fibromodulin): involved in, IEP PMID:10934147
- Tcf7l2 (transcription factor 7 like 2): acts upstream of or within, ISO | involved in, IEA
- Ddr1 (discoidin domain receptor tyrosine kinase 1): involved in, IEP PMID:11304604
- Col5a1 (collagen type V alpha 1 chain): acts upstream of or within, ISO | involved in, ISO
- Tcf7l1 (transcription factor 7 like 1): acts upstream of or within, ISO | involved in, IEA
- Cdh11 (cadherin 11): acts upstream of or within, ISO | involved in, IEA; ISO
- Mif (macrophage migration inhibitory factor): involved in, IEP PMID:16232303
- Sts (steroid sulfatase): involved in, IEP PMID:9182813
- Lef1 (lymphoid enhancer binding factor 1): involved in, IEP PMID:17244330

Genes annotated directly: acts upstream of or within, ISO (38):
- Atp7a (ATPase copper transporting alpha)
- Wdr48 (WD repeat domain 48)
- Itgb6 (integrin subunit beta 6)
- Slc2a10 (solute carrier family 2 member 10)
- Irf6 (interferon regulatory factor 6)
- Ovol1 (ovo like transcriptional repressor 1)
- Sfn (stratifin)
- Slitrk5 (SLIT and NTRK-like family, member 5)
- Ercc2 (ERCC excision repair 2, TFIIH core complex helicase subunit)
- Fras1 (Fraser extracellular matrix complex subunit 1)
- Sufu (SUFU negative regulator of hedgehog signaling)
- Jup (junction plakoglobin)
- Tfap2c (transcription factor AP-2 gamma)
- Shh (sonic hedgehog signaling molecule)
- Gphra (golgi pH regulator A)
- Ctnnb1 (catenin beta 1)
- Apc (APC regulator of WNT signaling pathway)
- Chuk (component of inhibitor of nuclear factor kappa B kinase complex)
- Dbi (diazepam binding inhibitor, acyl-CoA binding protein)
- Ltb (lymphotoxin beta)
- Ngfr (nerve growth factor receptor)
- Ptch2 (patched 2)
- Mims2 (mitochondrial inner membrane scaffold 2)
- Adamts2 (ADAM metallopeptidase with thrombospondin type 1 motif, 2)
- Kdf1 (keratinocyte differentiation factor 1)
- Arrdc3 (arrestin domain containing 3)
- Col6a1 (collagen type VI alpha 1 chain)
- Bcl11b (BCL11 transcription factor B)
- Gnas (GNAS complex locus)
- Ptges3 (prostaglandin E synthase 3)
- Atp8a2 (ATPase phospholipid transporting 8A2)
- Sox21 (SRY-box transcription factor 21)
- Errfi1 (ERBB receptor feedback inhibitor 1)
- Dmkn (dermokine)
- Eda (ectodysplasin-A)
- Comp (cartilage oligomeric matrix protein)
- Kprp (keratinocyte proline-rich protein)
- Slc27a4 (solute carrier family 27 member 4)

Genes annotated directly: involved in, ISO (8):
- Tfap2b (transcription factor AP-2 beta)
- Enpp1 (ectonucleotide pyrophosphatase/phosphodiesterase 1)
- Plec (plectin)
- Asprv1 (aspartic peptidase, retroviral-like 1)
- Tssk1b (testis-specific serine kinase 1B)
- Col5a2 (collagen type V alpha 2 chain)
- Itga3 (integrin subunit alpha 3)
- Traf3ip2 (Traf3 interacting protein 2)

Genes annotated directly: involved in, IEA; ISO (8):
Abcb6, Dact2, Fbn1, Myd88, Nfkbiz, Pkd1, Ripk4, Wnt10a

Further genes annotated to more specific terms (212):
AABR07001416.1, AABR07033579.3, Abca12, Acer1, Acvr1b, Adam9, Ahdc1, Akr1c3, Alox12, Alox12b, Aloxe3, Alx4, Anxa1, Ap3b1, Apcdd1, Asah1, Ash1l, Bcl2, Bcr, Casp14, Casp3, Cbx7, Cd109, Cdh1, Cdh3,
Cdkn1a, Cdkn2a, Cdsn, Celsr1, Cers3, Cfap100, Cldn1, Cldn4, Clic4, Csta, Ctsl, Cyp26b1, Cysrt1, Dicer1, Dkk1, Dll1, Dlx3, Dnase1l2, Dsc1, Dsg1, Dsg4, Dspp, Edar, Edaradd, Egfr,
Elovl1, ENSRNOG00000064129, ENSRNOG00000064486, Epha2, Evpl, Exph5, Ext1, Fa2h, Fgf10, Fgf7, Fgfr2, Flg, Flnb, Fosl2, Foxe1, Foxi3, Foxn1, Foxq1, Fst, Fuz, Fzd3, Fzd6, Gak, Gata6, Gba1,
Gli2, Gorab, Grhl1, Grhl2, Grhl3, Hdac1, Hdac2, Hdac3, Hoxc13, Ift22, Ift27, Ift74, Igfbp5, Il17a, Il18, Il1a, Inhba, Intu, Itga2, Itga6, Itgb4, Ivl, Klf4, Krt1, Krt10,
Krt14, Krt16, Krt17, Krt2, Krt25, Krt27, Krt28, Krt4, Krt5, Krt6a, Krt6c, Krt7, Krt71, Krt72, Krt73, Krt75, Krt76, Krt77, Krt78, Krt80, Krt82, Krt84, Krt90, Krtap6-5, Lama5,
Lamc1, Lats1, Lats2, Ldb1, Ldb2, Lgr4, Lgr5, Lhx2, LOC102553726, LOC120093742, Loricrin, Lrp4, Lsr, Madcam1, Mafb, Map2k1, Med1, Myo5a, Naglu, Ncor1, Ncor2, Nf1, Nom1, Notch1, Nsdhl,
Nsun2, Opn3, Palld, Pax6, Pias4, Pikfyve, Pla2g10, Pnpla1, Pou2f3, Pou3f1, Ppp3ca, Psap, Psen1, Psen2, Pum2, Rbpj, Rela, Rhbdf2, Runx1, Runx3, Sav1, Scd, Scel, Sharpin, Slc39a2,
Slc39a7, Smad4, Smarca4, Smo, Snai1, Sos1, Sostdc1, Sox18, Sox9, Sprr1a, Sprr1b, Sprr2a2, Srf, St14, Stard7, Stk4, Tgfb2, Tgm1, Tgm3, Tmem79, Tmprss11f, Tmprss13, Tnfrsf19, Tp63, Trpc4ap,
Trps1, Tsg101, Txnip, Ugcg, Vangl2, Vps33b, Wnt16, Wnt5a, Yap1, Zdhhc21, Zmpste24, Znf750
